cofactor biosynthetic process (GO:0051188)
Caenorhabditis elegans, WormEnrichr library GO Biological Process AutoRIF Predicted zscore

Set type: genes predicted for the term from their co-expression with genes already linked to it

Genes (200):
unc-73, W01C8.5, ldb-1, ztf-6, unc-5, unc-16, ttyh-1, dys-1, mab-20, F10G8.8, magi-1, F43B10.1, cdh-3, dep-1, ttx-1, sup-12, coh-1, col-76, chts-1, madd-2, fmil-1, F14B8.5, set-19, Y64G10A.7, F53B3.5,
F11D5.1, egl-44, toe-4, fln-2, col-99, sma-9, Y75B8A.6, sup-37, lgl-1, gei-4, set-16, ifa-3, cdh-9, din-1, atgp-1, cbp-1, myrf-2, spc-1, lrch-1, syd-9, dex-1, F53B3.3, gid-2, che-3, shn-1,
F25F8.1, tub-2, nab-1, syd-1, miz-1, toca-1, ZK287.1, F26F12.3, alg-1, F46H5.4, lin-59, W03G11.4, vab-3, sdn-1, mig-6, bam-2, mig-10, lad-2, gpb-1, rpm-1, dlg-1, ddr-2, smp-1, nsy-1, aat-3,
syd-2, ptr-25, unc-70, vab-15, vab-1, lrp-2, afd-1, wdfy-3, D2005.6, fmi-1, crb-1, Y39G10AR.11, B0353.1, C06B8.7, dpy-21, sma-1, tag-278, unc-2, ptp-1, apa-2, jmjd-3.1, nlr-1, aex-3, cnt-2, rpi-2,
lron-11, snf-1, dnbp-1, agr-1, daf-3, kpc-1, tsp-17, hda-4, R03H10.2, F54C8.6, unc-44, cam-1, ebax-1, rga-9, dgn-1, hbl-1, ncam-1, syg-1, cst-2, ten-1, unc-83, F47G4.4, C08G9.2, klc-2, gogo-1,
K09F5.6, ikb-1, wdr-62, grdn-1, scd-1, ddr-1, C14A11.2, osg-1, F07C6.4, dip-2, sup-26, hlb-1, gck-4, igcm-3, lin-17, rig-1, ceh-6, par-1, hst-3.2, unc-53, C11E4.6, frm-7, clc-8, daf-19, jac-1,
vab-10, mig-38, zfh-2, zag-1, clec-78, egl-19, T28D6.4, gap-2, tol-1, cfi-1, ajm-1, unc-51, syg-2, mig-39, che-2, egl-46, lit-1, unc-14, rga-2, ephx-1, slo-1, bug-1, Y43F8C.3, R09E10.5, exc-7,
sax-3, max-1, gei-8, let-526, rbc-1, zfp-1, plx-2, egl-30, F14B4.1, chd-7, attf-4, rrc-1, igcm-1, cdh-1, W06H8.6, gldi-9, atf-2, unc-33, B0198.3, zoo-1, tln-1, ptp-3, rsf-1, plx-1, unc-115
